GO term: eRF1 methyltransferase complex
Species: Gallus gallus
Database: Gene Ontology annotations
Description: A protein complex required for the methylation of a glutamine (Gln) residue in the protein release factor eRF1. In S. cerevisiae, this complex consists of at least Trm112p and Mtq2p.
Identifier: GO:0035657
Synonyms: eRF1 MTase complex
Parent terms: is a methyltransferase complex
Aspect: cellular component
Evidence codes: IBA biological aspect of ancestor

Genes annotated directly (1):
- N6AMT1 (N-6 adenine-specific DNA methyltransferase 1 (putative)): part of, IBA
